# mitotic cell cycle

Organism: Homo sapiens
Source: Harmonizome dataset GO Biological Process Annotations 2015
Set type: biological process

Progression through the phases of the mitotic cell cycle, the most common eukaryotic cell cycle, which canonically comprises four successive phases called G1, S, G2, and M and includes replication of the genome and the subsequent segregation of chromosomes into daughter cells. In some variant cell cycles nuclear replication or nuclear division may not be followed by cell division, or G1 and G2 phases may be absent. (Gene Ontology, GO_0000278)

Genes (413):
AAAS, ACTR1A, AHCTF1, AJUBA, AKAP9, ALMS1, ANAPC1, ANAPC10, ANAPC11, ANAPC2, ANAPC4, ANAPC5, ANAPC7, ANKLE2, APEX1, ARPP19, AURKA, AURKB, AZI2, B9D2, BANF1, BIRC5, BLZF1, BORA, BRSK1,
BTRC, BUB1, BUB1B, BUB3, CCNA1, CCNA2, CCNB1, CCNB2, CCND1, CCNE1, CCNE2, CCNH, CCP110, CDC16, CDC20, CDC23, CDC25A, CDC25B, CDC25C, CDC26, CDC27, CDC45, CDC6, CDC7, CDCA5,
CDCA8, CDK1, CDK2, CDK4, CDK5RAP2, CDK6, CDK7, CDKN1A, CDKN1B, CDKN2A, CDKN2B, CDKN2C, CDKN2D, CDT1, CENPA, CENPC, CENPE, CENPF, CENPH, CENPI, CENPK, CENPL, CENPM, CENPN, CENPO,
CENPP, CENPQ, CENPT, CENPU, CENPW, CEP131, CEP135, CEP152, CEP164, CEP250, CEP290, CEP41, CEP43, CEP57, CEP63, CEP70, CEP72, CEP76, CEP78, CETN2, CIB1, CKAP5, CKS1B, CLASP1, CLASP2,
CLIP1, CNEP1R1, CNTRL, CPAP, CSNK1D, CSNK2A1, CSNK2A2, CSNK2B, CTDNEP1, CUL1, DBF4, DCTN1, DCTN2, DCTN3, DHFR, DNA2, DSN1, DYNC1H1, DYNC1I2, DYNLL1, DYRK1A, E2F1, E2F2, E2F3, E2F4,
E2F5, E2F8, EMD, ENSA, EP300, ERCC6L, ESCO1, ESCO2, ESPL1, FBXO5, FBXW11, FEN1, FER, FOXM1, FZR1, GINS1, GINS2, GINS4, GMNN, GOLGA2, GORASP1, GORASP2, HAUS2, HDAC1, HDAC8,
HSP90AA1, INCENP, ITGB3BP, KIF18A, KIF18B, KIF20A, KIF23, KIF2A, KIF2B, KIF2C, KMT5A, KNL1, KNTC1, LIG1, LIN37, LIN52, LIN54, LIN9, LMNA, LPIN1, MAD1L1, MAD2L1, MAPRE1, MASTL, MAU2,
MCM10, MCM2, MCM3, MCM4, MCM5, MCM6, MCM7, MCM8, MCPH1, MIS12, MNAT1, MYBL2, NCAPD2, NCAPD3, NCAPG, NCAPG2, NCAPH, NCAPH2, NDC80, NDE1, NDEL1, NEDD1, NEK2, NEK4, NEK6,
NEK8, NEK9, NINL, NIPBL, NSL1, NUDC, NUF2, NUMA1, NUP107, NUP133, NUP153, NUP155, NUP160, NUP188, NUP205, NUP210, NUP214, NUP35, NUP37, NUP42, NUP43, NUP50, NUP54, NUP58, NUP62,
NUP85, NUP88, NUP93, NUP98, ODF2, OFD1, OPTN, ORC1, ORC2, ORC3, ORC4, ORC5, ORC6, PAFAH1B1, PAK1, PAK2, PAK3, PAK4, PAK5, PAK6, PCM1, PCNA, PCNT, PDS5A, PDS5B,
PHF13, PHF8, PKMYT1, PLK1, PLK3, PLK4, POLA1, POLA2, POLD1, POLD2, POLD3, POLD4, POLE, POLE2, POM121, PPP1CB, PPP1CC, PPP1R12A, PPP1R12B, PPP2CA, PPP2R1A, PPP2R2A, PPP2R2D, PRDM5, PRIM1,
PRIM2, PRKACA, PRKAR2B, PRKCA, PRKCB, PSMA1, PSMA2, PSMA3, PSMA4, PSMA5, PSMA6, PSMA7, PSMA8, PSMB1, PSMB10, PSMB11, PSMB2, PSMB3, PSMB4, PSMB5, PSMB6, PSMB7, PSMB8, PSMB9, PSMC1,
PSMC2, PSMC3, PSMC4, PSMC5, PSMC6, PSMD1, PSMD10, PSMD11, PSMD12, PSMD13, PSMD14, PSMD2, PSMD3, PSMD4, PSMD5, PSMD6, PSMD7, PSMD8, PSMD9, PSME1, PSME2, PSME3, PSME4, PSMF1, PTPN11,
PTPN6, PTTG1, RAB1A, RAB2A, RAB8A, RAD21, RAE1, RANBP2, RANGAP1, RB1, RBBP4, RBL1, RBL2, RCC2, RFC1, RFC2, RFC3, RFC4, RFC5, RNF2, RPA1, RPA2, RPA3, RPA4, RPS27,
RPS27A, RRM1, RRM2, SDCCAG8, SEC13, SEH1L, SET, SFI1, SGO1, SGO2, SKA1, SKA2, SKP1, SKP2, SMC1A, SMC2, SMC3, SMC4, SPC24, SPC25, SPDL1, SSNA1, STAG1, STAG2, STRADA,
STRADB, TAOK1, TFDP1, TFDP2, TOP2A, TPR, TUBA1A, TUBA4A, TUBB, TUBB4A, TUBB4B, TUBG1, TUBG2, TUBGCP2, TUBGCP3, TUBGCP4, TUBGCP5, TUBGCP6, TYMS, UBA3, UBA52, UBB, UBC, UBE2C, UBE2D1,
UBE2E1, USO1, USP3, VRK1, WAPL, WEE1, XPO1, XRCC2, YWHAE, YWHAG, ZW10, ZWILCH, ZWINT

Link: http://amigo.geneontology.org/amigo/term/GO:0000278
